Organism: Caenorhabditis elegans
Source: Alliance of Genome Resources curated wild-type expression

Genes expressed here (1):
- efn-2 (Ephrin RBD domain-containing protein): (Nematoda Life Stage, in situ reporter) PMID:23979582

Structure: exc_gl_L nucleus
left nucleus of binuclear syncytium excretory gland, fused, send processes to ring,open into excretory duct.
Identifier: WBbt:0004536
Parent terms: is a continuant; is a nucleus; is a Nucleus; part of excretory gland cell
